Gene list: PMC6151027-12864 2018 5080 MOESM6 ESM.xlsx-THR-RXR Activation 27 AR-DEGs-Symbol AR
Species: Homo sapiens
Database: Enrichr library Rummagene transcription factors
Study: PMC6151027
Set type: gene sets mined from supplementary tables of open-access papers
Resource: https://rummagene.com/

Genes (27):
- DIO2 (iodothyronine deiodinase 2)
- GRB2 (growth factor receptor bound protein 2)
- PPARGC1A (PPARG coactivator 1 alpha)
- MTOR (mechanistic target of rapamycin kinase)
- SLC2A1 (solute carrier family 2 member 1)
- PIK3R1 (phosphoinositide-3-kinase regulatory subunit 1)
- CYP7A1 (cytochrome P450 family 7 subfamily A member 1)
- GAB1 (GRB2 associated binding protein 1)
- ACACA (acetyl-CoA carboxylase alpha)
- CAMK4 (calcium/calmodulin dependent protein kinase IV)
- FASN (fatty acid synthase)
- NCOR1 (nuclear receptor corepressor 1)
- KLF9 (KLF transcription factor 9)
- SREBF2 (sterol regulatory element binding transcription factor 2)
- HDAC3 (histone deacetylase 3)
- PIK3R4 (phosphoinositide-3-kinase regulatory subunit 4)
- ME1 (malic enzyme 1)
- FGFR3 (fibroblast growth factor receptor 3)
- DIO3 (iodothyronine deiodinase 3)
- SLC16A2 (solute carrier family 16 member 2)
- APOA5 (apolipoprotein A5)
- PDE3B (phosphodiesterase 3B)
- PTPN11 (protein tyrosine phosphatase non-receptor type 11)
- NCOA4 (nuclear receptor coactivator 4)
- PIK3CG (phosphatidylinositol-4,5-bisphosphate 3-kinase catalytic subunit gamma)
- FGFR2 (fibroblast growth factor receptor 2)
- FGA (fibrinogen alpha chain)
